# meiotic sister chromatid cohesion, centromeric

Organism: Arabidopsis thaliana
Source: Gene Ontology annotations
Aspect: biological process
Evidence codes: IBA biological aspect of ancestor; IMP mutant phenotype

The cell cycle process in which centromeres of sister chromatids are joined during meiosis.

Genes annotated directly (5):
- AT2G20635 (protein kinase and Mad3-BUB1-I domain-containing protein): involved in, IBA
- AT5G05510 (Mad3/BUB1 homology region 1): involved in, IBA
- BUBR1 (BUB1-related (BUB1: budding uninhibited by benzymidazol 1)): involved in, IBA
- SCC3 (sister-chromatid cohesion protein 3): acts upstream of or within, IMP PMID:16176934
- SYN1 (Rad21/Rec8-like family protein): acts upstream of or within, IMP PMID:16176934 | involved in, IBA

Identifier: GO:0051754
Synonyms: centromeric meiotic sister chromatin cohesion; meiotic sister chromatid cohesion at centromere; sister chromatid cohesion at centromere at meiosis I
Parent terms: is a meiotic sister chromatid cohesion; is a centromeric sister chromatid cohesion
